IL31RA (Homo sapiens): relations recorded in curated interaction databases

IL31RA interacts with ACADVL (IntAct/BioGRID) [PMID 28514442]; ACP3 (IntAct/BioGRID) [PMID 28514442, 33961781]; CALHM4 (IntAct/BioGRID) [PMID 28514442, 33961781]; CALML3 (IntAct/BioGRID) [PMID 28514442]; CDK9 (BioGRID) [PMID 36736316]; CRYBG1 (IntAct/BioGRID) [PMID 28514442, 33961781]; DSG4 (IntAct/BioGRID) [PMID 28514442, 33961781]; DUSP14 (IntAct/BioGRID) [PMID 28514442, 33961781]; GPNMB (IntAct/BioGRID) [PMID 28514442, 33961781]; HEPHL1 (IntAct/BioGRID) [PMID 28514442, 33961781]; IL6ST (HPRD) [PMID 14504285]; LGALS3 (IntAct/BioGRID) [PMID 28514442, 33961781]; LIFR (HPRD) [PMID 14504285]; LRRC15 (IntAct/BioGRID) [PMID 28514442, 33961781]; LYG2 (IntAct/BioGRID) [PMID 28514442, 33961781]; NEU2 (IntAct/BioGRID) [PMID 28514442, 33961781]; NTHL1 (BioGRID) [PMID 33961781]; PADI3 (IntAct/BioGRID) [PMID 28514442, 33961781]; PKP3 (IntAct/BioGRID) [PMID 28514442, 33961781]; PLBD1 (IntAct/BioGRID) [PMID 28514442, 33961781]; PLCD1 (IntAct/BioGRID) [PMID 28514442, 33961781]; PROCR (IntAct/BioGRID) [PMID 28514442]; S100A3 (IntAct/BioGRID) [PMID 28514442, 33961781]; SELENBP1 (IntAct/BioGRID) [PMID 28514442, 33961781]; SERPINB5 (IntAct/BioGRID) [PMID 28514442, 33961781].
IL31RA interacts with TRIM29 (IntAct/BioGRID) [PMID 28514442, 33961781]; TXNL4A (IntAct) [PMID 25416956]; VSIG8 (IntAct/BioGRID) [PMID 28514442, 33961781].